Transcription factor: cwo (clockwork orange)
Species: Drosophila melanogaster
Database: TFLink, small-scale evidence

Targets (1):
- per (period): electrophoretic mobility shift assay [REDfly]; PMID 20965965, 17555964
